GO term: chitobiosyldiphosphodolichol beta-mannosyltransferase activity
Species: Schizosaccharomyces pombe
Database: Gene Ontology annotations
Description: Catalysis of the reaction: an N,N'-diacetylchitobiosyl-diphospho-di-trans,poly-cis-dolichol + GDP-alpha-D-mannose = a beta-D-Man-(1->4)-beta-D-GlcNAc-(1->4)-alpha-D-GlcNAc-diphospho-di-trans,poly-cis-dolichol + GDP + H+.
Identifier: GO:0004578
Parent terms: is a beta-1,4-mannosyltransferase activity; is a GlcNAc(2)-PP-Dol mannosyltransferase activity
Aspect: molecular function
Evidence codes: IEA electronic annotation; ISS sequence or structural similarity

Genes annotated directly (1):
- alg1 (mannosyltransferase complex subunit Alg1): enables, IEA; ISS
